GO0090129 positive regulation of synapse maturation
Rattus norvegicus, miEAA, miRWalk GO mature

microRNAs (1):
- rno-miR-494-3p
